CDK4 (cyclin dependent kinase 4)
Homo sapiens, KEA3, NetworKIN library

Content: substrates predicted by NetworKIN

Predicted substrates (196):
AATF, AC068353.1, AC137834.1, AGAP2, AIFM1, AKAP8, AKT1, APAF1, ATF2, ATM, ATRIP, BCL2, BCL2L1, BCL2L11, BMI1, BRCA1, C1QBP, CAV1, CBX4, CBX5, CCNA2, CCNB1, CCND1, CCND2, CCND3,
CCNE1, CCNE2, CCNG2, CCNH, CCNL1, CCNT2, CDC25A, CDC25B, CDC25C, CDC5L, CDC6, CDC7, CDK12, CDK2, CDK4, CDK5, CDK6, CDK7, CDKN1B, CDKN1C, CDKN2A, CDKN2B, CDKN2D, CDT1, CEBPB,
CHEK1, CHUK, CLSPN, CREBBP, CTBP1, CTNNB1, DBF4, DDIT3, DYRK1A, E2F2, E2F3, EAPP, EGFR, EIF2AK1, EIF3K, EIF4EBP1, EP300, ERCC3, ESR1, FKBP4, FOS, FOXO1, FOXO3, FOXO4, FZR1,
GATA4, GTF2F1, HCFC1, HDAC1, HDAC3, HMGA2, HSP90AA1, HSPA8, ID2, IFI27, IGF2R, IKBKB, JUN, JUNB, KCNQ1, LIMK1, LIN54, MAD2L1, MAP2K1, MAP2K2, MAPK1, MAPK8, MAX, MCL1, MCM2,
MCM4, MCM5, MCM6, MCM7, MDM4, MEF2C, MEF2D, MNAT1, MTOR, MUM1, MYBL2, MYC, MYCN, MYOD1, NCOA2, NFATC2, NFATC3, NPM1, ORC1, ORC2, ORC6, PARP1, PHLDA2, PKMYT1, PLK1,
POLA1, POLA2, POLR2A, PPP3CA, PRDX2, PRKAR1A, PRKCZ, PSMA3, PSMC2, PSMD1, PSMD11, PSMD2, PSMD7, PTEN, RAB3B, RAD23B, RAF1, RALA, RAP1B, RASEF, RB1, RBBP8, RBL1, RBL2, RCAN1,
RHOA, RPA1, RPA2, RPS6, RRP8, SET, SIN3B, SIRT1, SKP2, SMAD2, SMAD3, SMARCA2, SMC3, SP1, SRC, SRF, SRSF2, SSRP1, STAT3, STIP1, STK11, SUMO1, TAF12, TAF3, TCF3,
TERT, TFDP1, TGFBR1, TJP1, TK1, TMEM115, TOPBP1, TP53, TP73, TRIM28, TRPC6, TSC1, TUBB3, WT1, XIAP, XPC, XPO1, XRCC1, YBX3, YWHAQ, ZHX2
